Organism: Caenorhabditis elegans
Source: Gene Ontology annotations
Aspect: molecular function
Evidence codes: IDA direct assay

Genes annotated directly (3):
- fox-1 (Sex determination protein fox-1): enables, IDA PMID:9927456
- larp-1 (La-related protein 1): enables, IDA PMID:18515547
- rnp-8 (RRM domain-containing protein): enables, IDA PMID:19460348

GO term: poly(G) binding
Binding to a sequence of guanine residues in an RNA molecule.
Identifier: GO:0034046
Synonyms: poly(G) binding, within an RNA molecule; poly(rG) binding
Parent terms: is a poly-purine tract binding
